# TEX264

Organism: Homo sapiens
Source: Enrichr library BioPlex 2017
Set type: proteins that physically interact with the named protein or belong to its complex
Resource: http://bioplex.hms.harvard.edu/

Genes (23):
- CEP131 (centrosomal protein 131)
- ENTPD7 (ectonucleoside triphosphate diphosphohydrolase 7)
- TYW1B (tRNA-yW synthesizing protein 1 homolog B)
- HMOX1 (heme oxygenase 1)
- ABCC10 (ATP binding cassette subfamily C member 10)
- POTEI (POTE ankyrin domain family member I)
- LTAP1 (lipid transport auxiliary protein 1)
- CDC50A (cell division cycle 50 P4-ATPase accessory subunit A)
- PDE3B (phosphodiesterase 3B)
- MCM10 (minichromosome maintenance 10 replication initiation factor)
- PLD1 (phospholipase D1)
- EDA (ectodysplasin A)
- PER1 (period circadian regulator 1)
- CSNK1A1 (casein kinase 1 alpha 1)
- ACTBL2 (actin beta like 2)
- ISLR (immunoglobulin superfamily containing leucine rich repeat)
- SNX14 (sorting nexin 14)
- MINK1 (misshapen like kinase 1)
- MAP4K4 (mitogen-activated protein kinase kinase kinase kinase 4)
- TERF2 (telomeric repeat binding factor 2)
- GDPD5 (glycerophosphodiester phosphodiesterase domain containing 5)
- CHEK2 (checkpoint kinase 2)
- SPINT2 (serine peptidase inhibitor, Kunitz type 2)
